Organism: Homo sapiens
Source: Harmonizome dataset CTD Gene-Disease Associations
Set type: disease
Association: gene-disease associations by manual literature curation
Measurement: association by literature curation

Genes (8):
- APAF1 (apoptotic peptidase activating factor 1)
- HP (haptoglobin)
- COL2A1 (collagen type II alpha 1 chain)
- CASP3 (caspase 3)
- CASP9 (caspase 9)
- CRB1 (crumbs cell polarity complex component 1)
- IFNA2 (interferon alpha 2)
- AIFM1 (apoptosis inducing factor mitochondria associated 1)

Gene set: Retinal Detachment
OMIM mapping confirmed by DO. [SN]. (Human Disease Ontology, DOID_5327)
Link: http://ctdbase.org/detail.go?type=disease&acc=MESH:D012163
